Organism: Homo sapiens
Source: Enrichr library PFOCR Pathways 2023
Set type: genes read from a pathway figure of a published paper
Resource: https://pfocr.wikipathways.org/

Genes (10):
- CDK4 (cyclin dependent kinase 4)
- CDK6 (cyclin dependent kinase 6)
- CDKN2A (cyclin dependent kinase inhibitor 2A)
- CDKN2B (cyclin dependent kinase inhibitor 2B)
- EGFR (epidermal growth factor receptor)
- LARGE1 (LARGE xylosyl- and glucuronyltransferase 1)
- MDM2 (MDM2 proto-oncogene)
- MTOR (mechanistic target of rapamycin kinase)
- PLP2 (proteolipid protein 2)
- PTEN (phosphatase and tensin homolog)

Set: PMC6864306 F5
Study: PMC6864306
